Relations of Homo sapiens FXYD5 in curated interaction databases, through Pathway Commons

FXYD5 is in a complex with ATP1A1 (IntAct) [PMID 14681455, 18075585, 19542013, 21228272, 25772291, 36926029]; ATP1B1 (IntAct) [PMID 14681455, 18075585, 19542013, 21228272, 25772291, 36926029].